# regulation of calcium ion import

Organism: Homo sapiens
Source: miEAA, miRPathDB GO Biological process mature

microRNAs (1):
- hsa-miR-223-3p
